Relations of Homo sapiens ORAI3 in curated interaction databases, through Pathway Commons

ORAI3 interacts with CRACR2A (IntAct) [PMID 20418871]; ORAI1 (IntAct/DIP) [PMID 19887627, 24954132]; STIM1 (IntAct/DIP) [PMID 19706554]; TRPC3 (IntAct/DIP) [PMID 17360584].